Organism: Caenorhabditis elegans
Source: WormEnrichr library GO Biological Process AutoRIF
Set type: genes linked to the term through PubMed papers that mention both

Genes (22):
- bus-1 (Acyltransferase)
- ttm-1 (Zinc transporter ttm-1)
- ttm-2 (Protein ttm-2)
- ftn-2 (Ferritin)
- bar-1 (Beta-catenin/armadillo-related protein 1)
- tir-1 (ADP-ribosyl cyclase/cyclic ADP-ribose hydrolase;NAD(+) hydrolase tir-1;Sterile alpha and TIR motif-containing protein 1)
- hif-1 (Hypoxia-inducible factor 1;PAS domain-containing protein)
- pdk-1 (3-phosphoinositide-dependent protein kinase 1)
- sur-2 (Mediator of RNA polymerase II transcription subunit 23)
- daf-16 (Forkhead box protein O)
- wwp-1 (E3 ubiquitin-protein ligase wwp-1)
- hlh-30 (Helix-loop-helix protein 30)
- egl-9 (Hypoxia-inducible factor prolyl hydroxylase)
- bus-18 (Lysophosphatidylinositol acyltransferase 10)
- bus-12 (uncharacterized protein)
- srb-6 (Serpentine receptor class beta-6)
- srf-3 (UDP-galactose/UDP-N-acetylglucosamine transporter srf-3)
- bus-8
- skn-1 (BZIP domain-containing protein;Protein skinhead-1)
- egl-5 (Homeobox protein egl-5)
- pmk-1 (Mitogen-activated protein kinase pmk-1)
- daf-2 (Insulin-like receptor subunit beta;Protein kinase domain-containing protein;receptor protein-tyrosine kinase)

Set: defense response to Gram-positive bacterium (GO:0050830)
